Compound: propionic acid
Species: Homo sapiens
Database: DSigDB
Evidence: text mining of abstracts

Genes named with it (49):
- ABCA1 (ATP binding cassette subfamily A member 1): PMID 22172932, 21554319, 19923440, 23300800, 20004081
- ACHE (acetylcholinesterase (Yt blood group)): PMID 22569194, 24056537, 21865354, 22414859, 20712136, 20413575
- ATP8A2 (ATPase phospholipid transporting 8A2): PMID 23792099, 23108441, 22841103, 21160278, 23361182, 19702858
- BBS9 (Bardet-Biedl syndrome 9): PMID 21787932, 21872019, 21787935, 24508430, 24359822, 24418278
- BDNF-AS (BDNF antisense RNA): PMID 23098797, 22533963, 22533963, 21505039, 19923440, 19923440
- CASP3 (caspase 3): PMID 21235278, 22539681, 23298464, 21854591, 20930850, 23267840
- CFB (complement factor B): PMID 23450070, 25049493, 24905146, 24152787, 23684023, 24375933
- CSN2 (casein beta): PMID 24913647, 22850385, 22177076, 20845927, 22851247, 23521162
- CYCS (cytochrome c, somatic): PMID 21031370, 23094892, 20546754, 20156447, 24329121, 22442660
- CYTL1 (cytokine like 1): PMID 23946349, 24508430, 22459847, 24192077, 23606479, 24419224
- DDR2 (discoidin domain receptor tyrosine kinase 2): PMID 22570536, 21910043, 23525449, 22891353, 24239129
- DECR1 (2,4-dienoyl-CoA reductase 1): PMID 20056262, 20669954, 23361182, 24922965, 24646507, 23801326
- FFAR2 (free fatty acid receptor 2): PMID 20837008, 20945073, 24315753, 20399779, 21220428, 25089883
- FFAR3 (free fatty acid receptor 3): PMID 24429443, 22673524, 23401498, 23401498, 24412651, 20399779
- GCG (glucagon): PMID 23562063, 23512798, 22850280, 22850280, 24458110, 24458110
- GRIA1 (glutamate ionotropic receptor AMPA type subunit 1): PMID 20953906, 20826790, 22722031, 21966506, 21927928, 21927928
- GRIA4 (glutamate ionotropic receptor AMPA type subunit 4): PMID 23403695, 21966506, 23613500, 23166629, 19795501, 21839792
- GRIN2A (glutamate ionotropic receptor NMDA type subunit 2A): PMID 21454656, 20304927, 21182900, 23212166, 24103031
- GRIN2B (glutamate ionotropic receptor NMDA type subunit 2B): PMID 21895803, 24118589, 21182900, 22784608, 21820454, 24103031
- GRM2 (glutamate metabotropic receptor 2): PMID 20409611, 19185395, 24577094, 21903115, 21966506, 22770842
- GRM3 (glutamate metabotropic receptor 3): PMID 20307628, 21966506, 20159947, 24220009, 22526441, 23166629
- HPD (4-hydroxyphenylpyruvate dioxygenase): PMID 23116287, 22123336, 21484805, 23166629, 21820454, 20677779
- IL6 (interleukin 6): PMID 21854591, 22669487, 20735154, 22254083, 21831781, 22531301
- INS (insulin): PMID 22459849, 19777217, 22293570, 22665638, 21776465, 20633590
- LBR (lamin B receptor): PMID 22382294, 22788853, 24586280, 22281521, 24566041, 22810062
- LEP (leptin): PMID 21668532, 24577094, 21266094, 20399779, 25089883, 24075903
- LGALS13 (galectin 13): PMID 24508430, 22459847, 24192077, 23606479, 24419224
- MAPK3 (mitogen-activated protein kinase 3): PMID 22673524, 22172932, 23593498, 23593498, 23300800
- MMUT (methylmalonyl-CoA mutase): PMID 21776024, 19861951, 21655985, 20486773, 24193576, 21833551
- MPO (myeloperoxidase): PMID 23084063, 23094892, 20356630, 24329121, 24274971, 23403200
- NDOR1 (NADPH dependent diflavin oxidoreductase 1): PMID 21454656, 20304927, 21982949, 24504116, 24239129, 24103031
- NDUFA5 (NADH:ubiquinone oxidoreductase subunit A5): PMID 23792099, 23108441, 19165627, 22989153, 23381671, 20970504
- NRG1 (neuregulin 1): PMID 21805305, 21328366, 23345566, 23825340, 20935139, 22459850
- NUCB2 (nucleobindin 2): PMID 22665638, 23048144, 24496835, 24952476, 24305873, 24507768
- OPTN (optineurin): PMID 21426941, 22521150, 20089165, 23525449, 21764971, 22013198
- PHETA1 (PH domain containing endocytic trafficking adaptor 1): PMID 20981557, 24818465, 24948948, 23053074, 22829608
- PLXNA3 (plexin A3): PMID 22558959, 20935370, 22648752, 23176629, 22871932, 23031469
- PNPLA3 (patatin like domain 3, 1-acylglycerol-3-phosphate O-acyltransferase): PMID 23007062, 24075903, 21635577, 20353437, 19696763, 24530607
- POLD4 (DNA polymerase delta 4, accessory subunit): PMID 23478633, 23300800, 20004081, 21698257, 23220620
- PRDX2 (peroxiredoxin 2): PMID 20726777, 24691985, 21519044, 22533963, 23141461, 21054391
- PVALB (parvalbumin): PMID 23123336, 22519707, 23776016, 21805122, 24990797
- PYY (peptide YY): PMID 23512798, 21266094, 22850280, 24458110, 24892638
- SELPLG (selectin P ligand): PMID 21787941, 25049491, 22739367, 21705636, 22829608
- SLC25A20 (solute carrier family 25 member 20): PMID 20685930, 21341395, 22402191, 22172932, 21307330, 22828748
- SLC6A3 (solute carrier family 6 member 3): PMID 22719049, 20511201, 22101355, 22466801, 22516108
- SLC7A1 (solute carrier family 7 member 1): PMID 21605494, 23827593, 20853449, 24141261, 20579402, 20579402
- SNRPB (small nuclear ribonucleoprotein polypeptides B and B1): PMID 22609715, 22516174, 20427070, 21377272, 19731045, 24677060
- TNF (tumor necrosis factor): PMID 23977723, 20089165, 21982949, 21982949, 22013198, 19795501
- TXN (thioredoxin): PMID 22021811, 23345566, 20935139, 19933429, 21764840, 20023135
